GOBP_REGULATION_OF_MYELOID_CELL_APOPTOTIC_PROCESS
Mus musculus, MSigDB 2026.2.Mm, GO biological process

regulation of myeloid cell apoptotic process

Exact source: GO:0033032

Members (33):
- Il3 (interleukin 3)
- Sirt1 (sirtuin 1)
- Maea (macrophage erythroblast attacher)
- Pik3cb (phosphatidylinositol-4,5-bisphosphate 3-kinase catalytic subunit beta)
- Bcl2 (B cell leukemia/lymphoma 2)
- Il18 (interleukin 18)
- Cdkn2a (cyclin dependent kinase inhibitor 2A)
- Selenos (selenoprotein S)
- Epo (erythropoietin)
- Ccl5 (C-C motif chemokine ligand 5)
- Mef2c (myocyte enhancer factor 2C)
- Stat5a (signal transducer and activator of transcription 5A)
- Clec5a (C-type lectin domain family 5, member a)
- Anxa1 (annexin A1)
- Hcar2 (hydroxycarboxylic acid receptor 2)
- Ghsr (growth hormone secretagogue receptor)
- Pten (phosphatase and tensin homolog)
- Adam17 (a disintegrin and metallopeptidase domain 17)
- Apoh (apolipoprotein H)
- Mif (macrophage migration inhibitory factor (glycosylation-inhibiting factor))
- Itpkb (inositol 1,4,5-trisphosphate 3-kinase B)
- Kitl (kit ligand)
- Thra (thyroid hormone receptor alpha)
- Slc7a11 (solute carrier family 7 (cationic amino acid transporter, y+ system), member 11)
- Fcgr2b (Fc receptor, IgG, low affinity IIb)
- Cxcr2 (C-X-C motif chemokine receptor 2)
- Pik3cd (phosphatidylinositol-4,5-bisphosphate 3-kinase catalytic subunit delta)
- Ccr5 (C-C motif chemokine receptor 5)
- Adipoq (adiponectin, C1Q and collagen domain containing)
- St6gal1 (beta galactoside alpha 2,6 sialyltransferase 1)
- Cd44 (CD44 antigen)
- Nod2 (nucleotide-binding oligomerization domain containing 2)
- Fcer1g (Fc receptor, IgE, high affinity I, gamma polypeptide)
